Cell type: Cancer-initiating cell, Blood, Lymphangioleiomyomatosis
Species: Homo sapiens
Database: CellMarker 2.0
Papers: Circulating Lymphangioleiomyomatosis Tumor cell With Loss of Heterozygosity in the TSC2 Gene Show Increased Aldehyde Dehydrogenase Activity. Chest 2019 (PMID 31034819)
Tissue: Blood
Condition: Lymphangioleiomyomatosis

Marker genes (1):
- ALDH: experiment (PMID 31034819)
